Organism: Homo sapiens
Source: Enrichr library Rummagene kinases
Set type: gene sets mined from supplementary tables of open-access papers
Resource: https://rummagene.com/

Genes (36):
- ANKRD42 (ankyrin repeat domain 42)
- AUNIP (aurora kinase A and ninein interacting protein)
- BFAR (bifunctional apoptosis regulator)
- CCDC121 (coiled-coil domain containing 121)
- CDCA4 (cell division cycle associated 4)
- CKS1B (CDC28 protein kinase regulatory subunit 1B)
- CLDN14 (claudin 14)
- CSGALNACT2 (chondroitin sulfate N-acetylgalactosaminyltransferase 2)
- DAAM2 (dishevelled associated activator of morphogenesis 2)
- DOCK4 (dedicator of cytokinesis 4)
- EIF3D (eukaryotic translation initiation factor 3 subunit D)
- FRA10AC1 (FRA10A associated CGG repeat 1)
- H2AC20 (H2A clustered histone 20)
- HEPH (hephaestin)
- HNRNPD (heterogeneous nuclear ribonucleoprotein D)
- IFI35 (interferon induced protein 35)
- KIF13B (kinesin family member 13B)
- KIRREL1 (kirre like nephrin family adhesion molecule 1)
- MNT (MAX network transcriptional repressor)
- NDC80 (NDC80 kinetochore complex component)
- PMM2 (phosphomannomutase 2)
- POGK (pogo transposable element derived with KRAB domain)
- PPP1R14B (protein phosphatase 1 regulatory inhibitor subunit 14B)
- RASIP1 (Ras interacting protein 1)
- RNF24 (ring finger protein 24)
- RPL23A (ribosomal protein L23a)
- SLC43A3 (solute carrier family 43 member 3)
- SMARCD1 (SWI/SNF related BAF chromatin remodeling complex subunit D1)
- SSBP4 (single stranded DNA binding protein 4)
- ST6GALNAC4 (ST6 N-acetylgalactosaminide alpha-2,6-sialyltransferase 4)
- TMEM242 (transmembrane protein 242)
- TOMM40 (translocase of outer mitochondrial membrane 40)
- UBE2E3 (ubiquitin conjugating enzyme E2 E3)
- WDR74 (WD repeat domain 74)
- ZNF112 (zinc finger protein 112)
- ZNF703 (zinc finger protein 703)

Set: PMC3702285-cddis2013211x6.pdf-34-ROR2 ROR2
Study: PMC3702285
